Organism: Homo sapiens
Source: Harmonizome dataset GeneRIF Biological Term Annotations
Set type: biological term
Association: gene-biological term associations from literature-supported statements describing functions of genes
Measurement: association by literature curation

Genes (14):
RHOA, APP, PLK1, ROCK1, ITGB2, LRP6, ECT2, LRP12, FCGRT, SLC31A1, PAFAH1B1, AURKB, CD68, CD14

Gene list: plane
